Organism: Homo sapiens
Source: Harmonizome dataset Reactome Pathways 2014
Set type: pathway

Genes (92):
- TRIM21 (tripartite motif containing 21)
- CD44 (CD44 molecule (IN blood group))
- GBP1 (guanylate binding protein 1)
- HLA-DPB1 (major histocompatibility complex, class II, DP beta 1)
- TRIM62 (tripartite motif containing 62)
- TRIM31 (tripartite motif containing 31)
- STAT1 (signal transducer and activator of transcription 1)
- TRIM8 (tripartite motif containing 8)
- IRF2 (interferon regulatory factor 2)
- SP100 (SP100 nuclear body protein)
- IRF8 (interferon regulatory factor 8)
- IRF6 (interferon regulatory factor 6)
- PIAS1 (protein inhibitor of activated STAT 1)
- OAS2 (2'-5'-oligoadenylate synthetase 2)
- TRIM26 (tripartite motif containing 26)
- CAMK2G (calcium/calmodulin dependent protein kinase II gamma)
- B2M (beta-2-microglobulin)
- IRF5 (interferon regulatory factor 5)
- TRIM10 (tripartite motif containing 10)
- GBP7 (guanylate binding protein 7)
- FCGR1A (Fc gamma receptor Ia)
- IRF4 (interferon regulatory factor 4)
- GBP6 (guanylate binding protein family member 6)
- PTPN6 (protein tyrosine phosphatase non-receptor type 6)
- HLA-C (major histocompatibility complex, class I, C)
- HLA-DRB4 (major histocompatibility complex, class II, DR beta 4)
- TRIM29 (tripartite motif containing 29)
- SOCS3 (suppressor of cytokine signaling 3)
- PTPN1 (protein tyrosine phosphatase non-receptor type 1)
- HLA-DQA2 (major histocompatibility complex, class II, DQ alpha 2)
- TRIM3 (tripartite motif containing 3)
- TRIM25 (tripartite motif containing 25)
- HLA-E (major histocompatibility complex, class I, E)
- JAK2 (Janus kinase 2)
- HLA-B (major histocompatibility complex, class I, B)
- HLA-DQB1 (major histocompatibility complex, class II, DQ beta 1)
- CAMK2D (calcium/calmodulin dependent protein kinase II delta)
- IFNGR2 (interferon gamma receptor 2)
- GBP2 (guanylate binding protein 2)
- PTPN11 (protein tyrosine phosphatase non-receptor type 11)
- PTPN2 (protein tyrosine phosphatase non-receptor type 2)
- GBP3 (guanylate binding protein 3)
- TRIM22 (tripartite motif containing 22)
- TRIM45 (tripartite motif containing 45)
- TRIM38 (tripartite motif containing 38)
- HLA-DRB1 (major histocompatibility complex, class II, DR beta 1)
- CAMK2A (calcium/calmodulin dependent protein kinase II alpha)
- JAK1 (Janus kinase 1)
- TRIM46 (tripartite motif containing 46)
- OAS1 (2'-5'-oligoadenylate synthetase 1)
- PML (PML nuclear body scaffold)
- HLA-DPA1 (major histocompatibility complex, class II, DP alpha 1)
- HLA-DRB5 (major histocompatibility complex, class II, DR beta 5)
- IRF1 (interferon regulatory factor 1)
- SUMO1 (small ubiquitin like modifier 1)
- CIITA (class II major histocompatibility complex transactivator)
- IFNGR1 (interferon gamma receptor 1)
- IRF7 (interferon regulatory factor 7)
- GBP4 (guanylate binding protein 4)
- TRIM17 (tripartite motif containing 17)
- IRF3 (interferon regulatory factor 3)
- NCAM1 (neural cell adhesion molecule 1)
- ICAM1 (intercellular adhesion molecule 1)
- GBP5 (guanylate binding protein 5)
- TRIM5 (tripartite motif containing 5)
- CAMK2B (calcium/calmodulin dependent protein kinase II beta)
- HLA-A (major histocompatibility complex, class I, A)
- TRIM68 (tripartite motif containing 68)
- HLA-DQB2 (major histocompatibility complex, class II, DQ beta 2)
- TRIM6 (tripartite motif containing 6)
- HLA-DQA1 (major histocompatibility complex, class II, DQ alpha 1)
- TRIM48 (tripartite motif containing 48)
- VCAM1 (vascular cell adhesion molecule 1)
- TRIM34 (tripartite motif containing 34)
- OAS3 (2'-5'-oligoadenylate synthetase 3)
- IRF9 (interferon regulatory factor 9)
- TRIM14 (tripartite motif containing 14)
- PTAFR (platelet activating factor receptor)
- MT2A (metallothionein 2A)
- TRIM2 (tripartite motif containing 2)
- PRKCD (protein kinase C delta)
- HLA-DRA (major histocompatibility complex, class II, DR alpha)
- HLA-G (major histocompatibility complex, class I, G)
- IFI30 (IFI30 lysosomal thiol reductase)
- OASL (2'-5'-oligoadenylate synthetase like)
- IFNG (interferon gamma)
- HLA-DRB3 (major histocompatibility complex, class II, DR beta 3)
- MID1 (midline 1)
- TRIM35 (tripartite motif containing 35)
- FCGR1BP (Fc gamma receptor Ib, pseudogene)
- HLA-F (major histocompatibility complex, class I, F)
- SOCS1 (suppressor of cytokine signaling 1)

Gene set: Interferon gamma signaling
Type II interferon, of which there is only one in humans, binds to distinct receptors that activate Jak-Stat signaling pathway. It is known as the interferon gamma signaling. (Pathway Ontology, PW_0000896)
Link: http://www.reactome.org/PathwayBrowser/#/R-HSA-877300
